Organism: Rattus norvegicus
Source: Rat Genome Database disease ontology annotations
Evidence codes: ISO sequence orthology

Genes annotated directly (1):
- Gtpbp1 (GTP binding protein 1): ISO from OMIM; ISO from ClinVar PMID:25741868

Disease: NEURODEVELOPMENTAL DISORDER WITH CHARACTERISTIC FACIAL AND ECTODERMAL FEATURES AND TETRAPARESIS 1
This disease is an autosomal recessive disorder characterized by profound neurodevelopmental impairment, microcephaly, pathognomonic craniofacial features, ectodermal defects, and tetraparesis.
Identifier: DOID:9008751
Synonyms: NEDFET1
Parent terms: is a Neurodevelopmental Disorders
